Organism: Mus musculus
Source: Gene Ontology annotations
Aspect: cellular component
Evidence codes: IEA electronic annotation; ISO sequence orthology

Genes annotated directly (2):
- Pex3 (peroxisomal biogenesis factor 3): part of, IEA; ISO
- Dbi (diazepam binding inhibitor): part of, ISO

Further genes annotated to more specific terms (33):
Pon1, Apoe, Apoc4, Apoh, Apol7b, Pla2g7, Apol7c, Apol7e, Apoa4, Apoa2, Pltp, App, Apol10b, Clu, Apoc2, Apoc3, Apob, Apoa5, Hp, Apol7a, Apol8, Pcyox1, Lcat, Apol11a, Apom,
Apol10a, Apol9b, Apoc1, Bin1, Apoa1, Apol11b, Selenos, Apol9a

GO term: protein-lipid complex
A macromolecular complex containing separate protein and lipid molecules. Separate in this context means not covalently bound to each other.
Identifier: GO:0032994
Parent terms: is a protein-containing complex
Child terms with annotated genes: lipid tube (1); lipoprotein particle (32)
